GO term: alkylglycerone-phosphate synthase activity
Species: Dictyostelium discoideum
Database: Gene Ontology annotations
Description: Catalysis of the reaction: 1-acyl-glycerone 3-phosphate + a long-chain alcohol = 1-alkyl-glycerone 3-phosphate + a long-chain acid anion.
Identifier: GO:0008609
Parent terms: is a transferase activity, transferring alkyl or aryl (other than methyl) groups
Aspect: molecular function
Evidence codes: IDA direct assay; IEA electronic annotation

Genes annotated directly (1):
- agps (alkyl-dihydroxyacetonephosphate synthase): enables, IDA PMID:17562315; IDA PMID:9837757; IEA
